Organism: Homo sapiens
Source: DoRothEA, low-confidence levels D and E
Confidence scale: A (highest, curated) to E (lowest, predicted from motifs or co-expression)

Confidence E, positive mode of regulation (600):
AAMP ABI1 ABLIM2 ACAD8 ACHE ADAMTS16 ADCY5 ADGRB3 AFAP1L1 AFF2 AFP AHCYL2 AIMP1 ALDH1A1 ALK ALKAL1 ALLC ANGPTL7 ANK3 ANKRD1 ANKUB1 ANO6 AP3B2 APBB1IP APC2
APLP1 APOD APTX ARAF ARHGAP11B ARHGAP21 ARHGAP42 ARHGAP9 ARSL ART4 ASB2 ASPM ASTN2 ATCAY ATF3 ATF7IP ATF7IP2 ATP1A3 ATP6AP1L ATP6V1G2 ATXN7 AURKA B4GALNT4 BACH2 BANK1
BEX1 BMP7 BNC2 BORA BRD3 BTC BZW1 C14orf180 C16orf78 C4orf50 CABS1 CACNA1B CACNG7 CADM3 CAMK2A CASKIN1 CASP1 CASQ1 CCDC120 CCDC180 CCDC54 CCDC7 CCPG1 CD8A CDH15
CDH19 CDH2 CDKN3 CECR2 CELF2 CELF4 CEP112 CEP290 CEP76 CERS1 CFAP91 CFHR3 CFHR4 CHADL CHL1 CHRNB2 CLCN5 CLDN19 CLEC4D CLTC CMTM5 CNGB1 CNKSR2 CNTN2 CNTN4
COL28A1 COL3A1 COL9A3 COPS2 COX7B2 CPNE6 CRACDL CREBZF CRHR1 CRISP2 CSDE1 CSE1L CSN1S1 CTDNEP1 CTNNA2 CTNND2 CXCR4 CXorf38 CYP2A6 DAAM2 DAZAP2 DCD DCLK3 DDX11 DDX60
DEFB103B DEMA1 DENND1C DGKB DHH DHRS7 DHRS9 DLX5 DLX6 DMD DMRTA2 DMXL2 DNAAF5 DNAJC6 DOCK9 DPY19L4 DPYSL5 DROSHA DRP2 DUSP11 DUSP26 ECM2 EDAR EFCAB12 EGFR
ELAVL3 ELAVL4 ELFN2 ELP1 ENHO ENPP1 EPB41L4A EPHA5 ERBB3 ERC2 ERP27 ERVW-1 ESRRG EVL EXOC5 EXTL1 FAIM2 FAM107B FAM177B FAM222B FAM24A FAXC FBF1 FBXL7 FBXO2
FBXO5 FBXW10B FETUB FEZ2 FGD3 FMN2 FOXD3 FRG2 FRG2B FRMPD4 FRYL FSHR FSTL5 FXYD1 GABRQ GAL GALK2 GALNT16 GAP43 GAPDH GARRE1 GATAD2B GCGR GDA GDAP1L1
GGA1 GHRL GLRA2 GLRB GNG3 GOLM1 GPBP1L1 GPM6A GPM6B GPR37L1 GPRC5C GRB10 GRB14 GREB1 GRID2 GRIK3 GUCA1A H2AC12 H2BC12 H2BC5 H4C16 H4C5 HACL2 HAND2 HCN1
HCN4 HCRT HEG1 HEPACAM HOXB7 HOXD11 HP1BP3 HS3ST5 IGFBP6 IL19 ILDR1 IMP4 INSC IQSEC1 IRF6 ITGB8 ITGBL1 ITLN1 JPH3 JPH4 KATNIP KAZN KCNA1 KCNMB4 KCNQ5
KCNT2 KCTD16 KDM5B KIAA1328 KIAA1549L KIF1A KIF5A KIRREL1 KLHL14 KLHL5 KLK1 KLRD1 KRT25 KRT82 KRTAP22-1 KRTAP3-3 L1CAM LDLRAP1 LGI1 LGI4 LHFPL2 LINC02898 LINS1 LIX1 LMTK1
LNX1 LPCAT1 LPL LRRC37A LRRC37A2 LRRC37A3 LRRC49 LRRC4C LRRTM1 LYVE1 LZTS2 MAB21L1 MAEL MAG MAL MAP10 MAP1LC3A MAP2 MAP2K4 MAP3K7CL MAP4K2 MAP4K4 MAPK10 MAST1 MCM5
MEGF10 MEPE MGA MGST1 MITF MMS19 MPZ MRO MRPS33 MSGN1 MT3 MTMR6 MTUS2 MUCL1 MYCN MYL7 MYOM3 NAA50 NADK NAT1 NCAM1 NCAM2 NCKAP1L NCOA7 NDNF
NEFL NEMP2 NFATC2IP NFE4 NFIA NGB NGFR NIM1K NIPAL3 NKAIN2 NKAIN4 NKX2-1 NLGN3 NMD3 NOS1AP NOTO NRK NRSN1 NRXN1 NRXN3 NSRP1 NTRK2 NUP35 NYAP1 OAZ3
OLFM1 OLFM3 OPRPN OR10J3 OR10X1 OR14I1 OR1J4 OR1M1 OR2B6 OR2J3 OR4A47 OR5AS1 OR5D14 OR5D18 OR5M11 OR5M9 OR5P3 OR7E24 OR8D2 OR8I2 OSBPL7 PABPC5 PALMD PAQR6 PAXBP1
PBOV1 PBX2 PCBP2 PCDH10 PCDHGA4 PCP2 PDHA1 PDZD4 PFKFB1 PFKFB2 PHACTR4 PHIP PHTF1 PICALM PIK3AP1 PIK3CB PIN4 PIP5K1A PIRT PITX1 PKIA PKIB PLCL2 PLEKHB1 PLEKHG1
PLP1 PLPPR5 PLXNB3 PMCH POLR1B POU4F3 PPFIA2 PPP1CA PPP1R12B PPP1R1B PPP2R2B PPP2R2C PRAME PRB4 PRCD PRIMA1 PRKCH PRPF40B PRPH PRR13 PRSS56 PRTG PSRC1 PTCD3 PTDSS1
PTK2 PTPN12 PTPRN RAB27A RAB3B RABGAP1L RADX RASA2 RASA3 RASGEF1C RASGRF1 RBM41 RCN1 RECK RET RNF112 RNLS RP1L1 RRH RTTN RUNDC3A RXYLT1 S100B SALL4 SASH1
SCD5 SCG3 SCMH1 SCN11A SCN5A SCN7A SCN9A SCO1 SDAD1 SEMA3B SEMA5A SEPTIN6 SERPINA12 SERPINB9 SFRP5 SFTA3 SGMS2 SH3KBP1 SHC3 SHC4 SHH SIM1 SLC10A4 SLC13A1 SLC22A1
SLC24A1 SLC24A4 SLC2A2 SLC2A5 SLC35B1 SLC35F1 SLC46A3 SLC7A13 SLC7A14 SLC9A4 SLFN12 SLFN12L SLITRK1 SLITRK2 SLITRK5 SLU7 SMIM7 SMR3A SMR3B SNAP25 SNCA SNN SORBS1 SORCS1 SORCS3
SORT1 SOX2 SOX6 SOX8 SPAG11B SPATA13 SPEG SPINK2 SPMIP5 SSUH2 ST6GALNAC2 ST8SIA3 STAG3 STARD3 STARD8 STK25 STK32A STK35 STMN4 STPG1 SULT4A1 SV2B SV2C SYN1 SYN2
SYN3 SYNE3 SYNGR3 SYT1 SYT17 SYT5 SYT6 TAC1 TAF9 TAFA5 TAGLN3 TAS2R7 TAS2R8 TBC1D31 TCEAL6 TCF4 TCN1 TENM4 TGS1 THRA THYN1 TMED5 TMEM130 TMEM132B TMEM179
TMEM196 TMEM86A TMOD2 TMTC4 TNC TPCN1 TRA2A TRIQK TRPM8 TSPAN33 TSTD2 TTYH1 TUBB2B TUBB4A UBE2D3 UCHL1 UNC13C UNC80 UNCX USP11 USP54 VIP VMA22 VSIG8 WDPCP
WFIKKN2 WIPF2 WNT6 XPA YME1L1 YOD1 ZC3H13 ZC4H2 ZDHHC22 ZFHX3 ZFP64 ZIC4 ZMPSTE24 ZMYM3 ZMYND8 ZNF100 ZNF536 ZNF569 ZNF638 ZNF652 ZNF705B ZNF705G ZNF85 ZNF853 ZRANB1

Transcription factor: DLX1 (distal-less homeobox 1)
